Set: chromosome passenger complex localization to spindle midzone
Species: Homo sapiens
Database: Harmonizome dataset GO Biological Process Annotations
Description: A cellular protein complex localization that acts on a chromosome passenger complex; as a result, the complex is transported to, or maintained in, a specific location at the spindle midzone. A chromosome passenger complex is a protein complex that contains the BIR-domain-containing protein Survivin, Aurora B kinase, INCENP and Borealin, and coordinates various events based on its location to different structures during the course of mitosis. The spindle midzone is the area in the center of the spindle where the spindle microtubules from opposite poles overlap. (Gene Ontology, GO_0035853)
Link: http://amigo.geneontology.org/amigo/term/GO:0035853
Set type: biological process
Association: gene-biological process associations from curated gene annotations
Measurement: association by literature curation

Genes (1):
- KLHL21 (kelch like family member 21)
